rps20
Homo sapiens, Harmonizome dataset GeneRIF Biological Term Annotations

ribosomal protein S20. Ribosomes, the organelles that catalyze protein synthesis, consist of a small 40S subunit and a large 60S subunit. Together these subunits are composed of 4 RNA species and approximately 80 structurally distinct proteins. This gene encodes a ribosomal protein that is a component of the 40S subunit. The protein belongs to the S10P family of ribosomal proteins. It is located in the cytoplasm. This gene is co-transcribed with the small nucleolar RNA gene U54, which is located in its second intron. As is typical for genes encoding ribosomal proteins, there are multiple processed pseudogenes of this gene dispersed through the genome. Two transcript variants encoding different isoforms have been identified for this gene. [provided by RefSeq, Apr 2009] (NCBI Entrez Gene Database, 6224)

Set type: biological term
Association: gene-biological term associations from literature-supported statements describing functions of genes
Measurement: association by literature curation

Genes (4):
RPL37, MDM2, RPS20, RPS15
